PMC6615864-elife-46793-supp1.xlsx-Fig 3C GW PDS Genes- DMSO-GENE SYMBOL MASTL
Homo sapiens, Enrichr library Rummagene kinases

Study: PMC6615864
Set type: gene sets mined from supplementary tables of open-access papers
Resource: https://rummagene.com/

Genes (313):
ABCB1, ABCB7, ABHD12B, ACO2, ADAMTS15, ADSS2, AHCY, ANAPC11, ANAPC4, ANKRD11, AP1G1, APOA1, ARF4, ARHGDIG, ARNT, ASB12, ASCL3, ASXL2, ATAD3A, ATAD3B, ATAD3C, ATOSA, ATP5PO, ATP6V0C, AURKB,
BAP1, BATF, BMS1, BOD1L1, BRCA1, BRCA2, BUB3, C8orf44-SGK3, CBFB, CCAR1, CCDC22, CCDC6, CCND1, CCNT1, CD4, CDC37, CDC7, CDK12, CDK9, CFDP1, CHEK1, CIP2A, CKM, CKS1B, CLTC,
CNEP1R1, COG3, COL8A2, COX11, COX18, COX4I1, CREB3L3, CRLS1, CRTAC1, CSNK1A1, CSTF1, CT45A1, CT45A10, CT45A2, CT45A3, CT45A5, CT45A6, CT45A7, CT45A8, CT45A9, DBF4, DDX10, DDX42, DEK, DKC1,
DMXL1, DNA2, DPY19L2, DPY19L2P1, DPY19L2P2, DRAP1, DYNLRB1, EHMT2, EIF3H, EIF5A, EIF5AL1, ELF2, ELP4, EMG1, ERG28, ETS1, FBXO42, FBXW11, FILIP1L, FIP1L1, FUS, FZD10, GAR1, GARNL3, GLUD1,
GLUD2, GOLGA3, GPR45, HARS1, HAUS7, HAVCR1, HCFC1, HJURP, HNRNPM, HOXD4, HSF1, IDH3A, IFNG, IL11, IRAK2, IRS1, ISCU, ISLR2, ITGA9, KATNBL1, KDM4B, KDM5D, KHDC1, KHDC1L, KIF14,
KIF23, KRT76, LAMTOR5, LETM1, LSM7, LYSMD3, MBD2, MBD6, MCPH1, METTL26, MFAP1, MIDEAS, MOB4, MPHOSPH6, MRPL11, MRPL3, MRPL30, MRPL38, MRPS10, MRPS15, MRPS9, MTA2, MUC13, MUC4, MYBBP1A,
NCAPG, NCAPH, NCAPH2, NDC1, NDN, NDUFB5, NDUFS7, NEDD4L, NFRKB, NFYC, NHP2, NKX2-1, NSD2, NSF, NUBP2, OGDH, OR10A2, OR10A5, OR1A1, OR1A2, OR1N1, OR52E6, OR52E8, OXLD1, PABPN1,
PAICS, PALB2, PAX7, PCNA, PDPK1, PDPK2P, PDPR, PDZD2, PIAS1, PICK1, PITX1, PKD2L1, POLD2, POLQ, POLR1A, POLR2J, POLR2J2, POLR2J3, PPM1D, PPP1R8, PPRC1, PRDM14, PRKCD, PRMT8, PRRC2A,
PRXL2A, PSKH1, PSMC4, PTGES3, PTP4A1, PTPN1, QDPR, QRSL1, RACK1, RAD17, RAD9A, RAE1, RAF1, RANBP2, RANBP3, RBIS, RECQL4, RHEBL1, RMND5A, RMP64, RNF20, RNF34, RPA3, RPAP2, RPL24,
RPL36, RPL37A, RPL37AP8, RPL9, RPLP1, RPS11, RPS13, RPSA, RPSA2, RRN3, RRN3P2, RTTN, SCFD1, SGK3, SIN3A, SLC11A2, SLC25A34, SMAD4, SMARCA4, SMARCB1, SMARCC2, SMARCE1, SMG1, SNRPC, SNRPD2,
SOX5, SPATA31E1, SPEN, SPPL2A, SRCAP, SRRM1, SSB, ST8SIA6, SUPT20H, TAF2, TANGO6, TBPL1, THOC3, TIMM50, TLCD3B, TLN1, TMED2, TMEM200A, TMEM254, TMEM258, TMEM273, TNPO1, TOMM40, TOP1, TRA2B,
TUFM, UBA5, UBAP2L, UBE2H, URB1, USP1, USP37, USP39, VBP1, VCP, WDR59, WDR82, XAB2, XRN1, XRN2, YARS1, YARS2, ZFP36L2, ZFR, ZMAT2, ZMIZ1, ZMYND11, ZMYND8, ZNF267, ZNF486,
ZNF506, ZNF679, ZNF687, ZNF722, ZNF735, ZNF836, ZNF841, ZNF865, ZNF879, ZRSR2, ZRSR2P1, ZSCAN25, ZYG11A
